Gene set: PITX2
Species: Homo sapiens
Database: Harmonizome dataset JASPAR Predicted Human Transcription Factor Targets 2025
Description: paired-like homeodomain 2. This gene encodes a member of the RIEG/PITX homeobox family, which is in the bicoid class of homeodomain proteins. The encoded protein acts as a transcription factor and regulates procollagen lysyl hydroxylase gene expression. This protein plays a role in the terminal differentiation of somatotroph and lactotroph cell phenotypes, is involved in the development of the eye, tooth and abdominal organs, and acts as a transcriptional regulator involved in basal and hormone-regulated activity of prolactin. Mutations in this gene are associated with Axenfeld-Rieger syndrome, iridogoniodysgenesis syndrome, and sporadic cases of Peters anomaly. A similar protein in other vertebrates is involved in the determination of left-right asymmetry during development. Alternatively spliced transcript variants encoding distinct isoforms have been described. [provided by RefSeq, Jul 2008] (NCBI Entrez Gene Database, 5308)
Link: https://ncbi.nlm.nih.gov/gene/5308
Set type: transcription factor
Association: target gene-transcription factor associations predicted using known transcription factor binding site motifs
Measurement: association by computational motif search

Genes (2333):
H4C15, PCGF3, OPN1MW3, TLN1, CREB3L4, H3C7, TMEM225B, HECA, AGXT, NT5C1B-RDH14, RCBTB2, ARL17B, ARL9, ZNF83, ALG10B, PRR27, CTDSPL2, SELENOP, H2BC4, MYOT, SLC39A13-AS1, SPDYE8, MAP1LC3C, FSD1L, WDR70,
CCDC200, CRCP, SLC27A1, EFHD1, DCAF10, FAM25G, MMP12, ZNF212, POLR3E, VPS37B, PM20D1, DPPA3, LECT2, ASB18, EVA1A, POMGNT1, DCK, TMEM74, FYTTD1, H3C13, OTOA, ZNF658, CD276, ATAT1, SRSF9,
CCL18, FGF13, SMCO2, SCRN2, SF3B2, PROC, IFNA16, ZNF761, MUCL1, MIURF, NDRG1, DDAH2, ANGPTL5, DNAAF3, LRRC59, PMF1-BGLAP, RHOXF2, BTN3A3, NPIPA8, DSCAM, TMSB15C, THOC3, PTPRA, OR5C1, HSD17B3,
FZD9, EXOSC3, GTF3C6, TMCO2, SMG8, MRPL13, KCNS1, RRAS2, TTC24, GABRR3, NEIL1, OR12D2, SCARB1, ZNF843, RBM8A, SEC14L2, PSMD8, TEX13D, PGAM4, CDPF1, SPMIP5, TARDBP, PRAMEF14, PRAMEF13, VN1R5,
TNPO2, RPGRIP1, PPME1, C2CD3, GABPA, APOBEC2, MSH6, SLC14A2, OR7A10, DDI2, USP26, MEAK7, PRKCG, IGFLR1, SUCNR1, RAB37, FRAT1, ZNF99, AEN, PCDHB11, MYADM, PMPCB, RLIG1, CFAP47, YIPF3,
GAS2L1, MED9, PNPO, SERPINA9, IFNL1, CEP290, CPNE2, LLGL1, ZNF69, OR1L1, PPIP5K1, GORAB, ZNF124, ARCN1, RBL2, BCAP29, SARM1, KRTAP9-9, DAZL, SPNS1, RUSF1, LHFPL2, SANBR, PLVAP, HIKESHI,
TAGLN3, BTN3A1, ST3GAL4, USP49, RCAN1, OMG, SLC23A1, OR1I1, ATP6V1G3, ZNF343, HNRNPC, HIGD1B, IFT81, LIPF, H2AC4, OSR1, SMUG1, KDM3A, STMN2, SLC25A53, NOCT, HEATR4, MRPS35, HLA-DQB2, SLC17A2,
SEC14L3, PAFAH1B1, TCEAL4, GSX2, MRGPRX4, GTF2H4, KRR1, PLEKHO1, CFAP144, CNDP1, ACOD1, RPE65, ANAPC16, MARCHF7, IL12A, TGM5, RGS18, RFWD3, AATF, TAS2R3, CBY3, OR2T5, NUDT9, DPPA2, ARR3,
CCL11, SIAE, SLC9A1, VMP1, P2RY10, KIF2B, CYP1A2, GGT7, LAMA1, ACSS2, ADGRL2, MRPS24, RAB33B, TMEM53, LRRC3B, GFI1B, TRMU, FBXW8, TSPAN6, BRDT, NUF2, PRR20E, CYP4B1, OR52N5, KCTD11,
COL4A6, BUB1B, ACADVL, SERTM2, KRT77, LINGO2, KCNMB3, DRC1, RNF180, SCTR, SLC25A28, KIN, ATP5F1C, PBDC1, RANGRF, DNPEP, ZSCAN23, ASPN, GRPR, AMBN, NPPB, C1D, BRPF3, TET1, APOH,
FANCG, OR4N2, CTSB, CDC42EP1, GLT6D1, NLRP4, TRAPPC8, MLST8, SPAG4, UQCRC1, SLC44A5, SH3BP5, SCGB2A1, LAP3, GLTPD2, RCCD1, EVPLL, PPP1R9B, CAPN1, CARHSP1, G3BP2, LGALS3, TPSB2, MBLAC1, SMIM47,
ZNF154, MAP1S, RPS15, ZSWIM1, RPS9, ITIH1, SPATA17, SRGAP2, MAGIX, ZNF292, PLA2G4C, GPATCH1, RPGRIP1L, DEDD2, ERICH5, TMEM39B, OR4D9, ADCK1, AKAP14, EPB41L1, SPDYE18, HSPBAP1, PCDHGA6, PRAMEF26, PKD1L2,
RHOBTB1, IL22RA2, CORO7-PAM16, RPL14, MMACHC, DDHD2, BLOC1S1, SNORC, THEMIS, TLCD3B, NEIL2, MTG1, APOL5, PRR5L, ZNF157, NIPA1, TRIM50, FKBP6, DENND2D, AADACL2, CSMD3, HMBS, ZNF723, DUSP29, BRS3,
DEFB131A, NPPC, PEX11G, TMUB2, ZNF100, PRAMEF4, PLAC1, PHGDH, MFAP5, EPB41L5, ITGB5, CFAP73, ALG13, NXF2B, NRDE2, VSTM1, RPL5, GPR65, CD302, GSDMC, ANKAR, GALNT6, LEKR1, PLOD1, TMA7,
COMMD9, YEATS2, BRWD1, VPS72, KCNN1, CEP295, MCCC1, NCAPH, PHKG2, ZNF177, HERC6, PISD, YBX1, GPX4, CLK4, TMTC3, UPK3B, RRAD, ISY1-RAB43, ITGB1BP2, GSTA5, WDR5, TRNT1, IL5RA, PLAUR,
VDAC2, ULBP2, ZNF253, ZNF300, ZNF519, RGPD2, SEC23A, LRRC37A3, DCN, VIPR1, GRB7, AHCY, RGS4, PMM1, FMR1NB, GPBP1L1, COPS5, SPAG1, SULT1A1, LAMB1, C1QC, ERMAP, SVBP, ZNF575, TVP23C-CDRT4,
ACTR3, LETMD1, ZKSCAN4, FMNL1-AS1, ATP1B2, OR14A16, NNT, ARHGEF38, MMD2, HNMT, IL9R, IL3RA, PRDX1, IL31RA, IHO1, CSF1R, EDARADD, TULP1, SLC49A4, DUSP14, GDF11, TTC9, COMMD3-BMI1, ADORA1, AREG,
SELENOV, SMAD3, AGPAT1, RNF5, KRTAP5-2, OR2G2, UBOX5, ZIM3, BEST1, RNGTT, CCDC18, CLDN23, PTPMT1, PIGU, RPL30, ZNF385C, ZNF500, ADPRHL1, LINC02268, HMGB4, POLD2, TAS1R2, TCEAL7, FBXL19, ALOX15B,
RBMY1D, H2BK1, SPOP, ZNF366, VANGL2, MTFP1, TMEM214, AMOTL2, ANKLE1, ASCC1, GYS2, WDR36, OR10H2, CDH11, ATXN7, OAS2, OGFOD2, KDM4B, OR8G1, PIKFYVE, TERF2IP, LRRC28, SIRPA, SCLY, HTR4,
OR4M2B, TBKBP1, SLC38A8, HEMK1, TULP2, USH2A, IFI44L, OR5B12, PLCB1, CDC5L, AKR1E2, OR10H1, KRT13, PBX4, SSX7, NDUFS4, KLHL22, ATG2B, SNRPE, NOC3L, FCER1A, ADH7, KAT14, RBM19, ZMYM4,
RNF7, NRM, RPRD2, MGAT4A, LRIF1, BCHE, CYP3A5, PGLYRP4, KCNA4, TMEM86A, SDC2, STX4, KCNK18, TEK, MSANTD5, LGALS12, DNAJC19, NBAS, DNAJC18, BZW2, EFEMP2, RASL10A, PKN2, VPS4A, TUBGCP4,
OR6F1, PRAMEF7, FPGT-TNNI3K, ALG9, RTN4RL1, C4BPB, DCP1A, EEF1E1, FAABTP, NPIPB13, CD274, DEFB119, IL17F, ANKFN1, AKR1C1, PDIA5, S100Z, NDUFAB1, YOD1, TRIP12, HYDIN, NQO1, STON1-GTF2A1L, ZNF251, OR2L13,
SP8, ZFAND2A, LYZL4, LRCH3, NDUFB4, HSD17B6, ZNF234, OR52A5, LAMA4, CDV3, PEX13, NSUN7, EEIG2, KRT18, PSMD11, SLC22A8, DEFB116, MYO1B, FCER1G, VXN, RBAK-RBAKDN, NIPSNAP3B, AWAT1, EPHX4, SLC28A3,
KHDC1L, TSPAN11, OR5D13, KLKB1, BMX, BSND, SH3BGRL, POLR3B, PI16, FAM240B, HIBADH, CARD6, HSD17B4, EGFLAM, RPL22L1, NDUFA2, SLC3A2, ZNF333, ADGRE3, OR5K2, RPAP1, AK1, DBN1, AP3M1, MSL1,
SAMSN1, RGL4, SALL2, LRIG3, LTA, KDM4F, IL2, SIRT7, CHRNA10, BPGM, DNAJC13, DHRS9, TLX1, MAP1LC3B2, AKAP13, NRL, RNF133, ARMH1, OR2A4, ATRX, CTIF, SLC19A3, TUT7, NDUFA5, TERF2,
MBD3L4, APBA3, PSMC3, GPX3, YPEL3, UPF3B, B4GALT2, PNMA5, HOXA9, UBAP1, VSIG2, SPATA31D4, SPATA31D3, TAFA4, BMP3, PAX8, GP2, CWC27, MTCL3, TBC1D31, PGK2, FAM184A, ARHGAP11A, MKLN1, UBAP1L,
CCDC136, OR4F15, SLC10A2, EXT1, BATF2, TMEM151A, CD163, OR51E2, OR51C1, SPESP1-NOX5, FAM163A, CBLIF, PRSS55, GPRC5D, SIRT2, BMP5, ALS2, POLK, PLCB3, CFAP58, CRACR2A, RAD51AP2, FLNC, CABS1, SPACA1,
AKAP7, ADCY8, TAFA3, NPRL3, OARD1, GIMD1, DDR2, PRP4K, UCK2, OAS3, PRAMEF8, DEFB121, FKBP1B, WDCP, EIF3F, WEE2, DENND11, KRABD2, PSMC6, COL4A5, DDX5, RADX, GLYAT, HNRNPF, PGLYRP3,
GNG7, CACNA1E, SUMO1, ALDH5A1, NCF2, DHRS11, AADAC, CLSTN1, EXOSC8, CRLF3, OR6N2, LEMD1, FOLR2, RSPH14, STARD5, ASDURF, TRIM43, MIGA2, TOX4, SLAMF9, CFAP69, IQCF6, OR1C1, PXMP2, APOA1,
GDF10, GNL2, MTARC1, KIRREL3, CYP3A7-CYP3A51P, RBM47, OR2T4, SULT2A1, GLIPR1, AFF3, CR1L, ATOH8, DDX1, DNAAF10, GLRA2, TRIM9, COL19A1, SH2D2A, ADGRG7, RNF148, CNTN6, EEF1AKMT2, PDE1C, RRAGB, LDLRAD1,
TMEM33, STON1, SSU72L6, ITIH6, PDGFRB, ADH1A, ADAMTS4, MBD4, MIA3, TSC22D2, DTX3L, CHGA, NSUN3, ZBED1, DHRSX, POC1B-GALNT4, OR4N5, KRTAP5-11, FABP2, OR9H1, KCNA2, CAND2, OR51A7, FMO1, TPRN,
ST6GALNAC5, MTHFD2L, IQCJ, IFNA13, ARHGAP29, CKMT2, SDHC, CNTNAP2, PIK3CG, ATP5PB, TTR, CCDC126, OR8J2, TEX11, DDIAS, GSC2, ATCAY, RLF, SUN3, OR4D11, SPACA5B, NOP2, LIMK1, CD37, AMHR2,
CAMSAP3, CUTC, CLCN3, ODF4, TRIM43B, ZNF274, KLHL12, NANOGNB, GABPB2, CDC42SE1, RPP14, MAVS, MEIOB, SPDYE11, RAB26, HAUS1, UFC1, SLC35G6, PIGL, MAP1LC3A, TRIM64, PPP4C, SPDYE17, ABHD13, FKBPL,
ATP5F1A, HTD2, CFAP418, TUBB8B, SPDYE12, GNG14, NME2, LRP1B, ZNF718, INSL5, FDCSP, PEX11A, NAA16, WDR93, SPCS1, MUC20, PELI2, ECHDC1, ARPC2, MUC19, CARNS1, PRICKLE3, PPP1R15A, TMEM217, TMEM217B,
ZBED11, NDEL1, COX5A, CLEC4C, DGCR8, ATP6V0A2, TAF5, CDK12, RLN3, COX6B1, BTN2A2, FBXO40, ZNF229, PRSS21, ZNF700, CYP27B1, SASH1, VRK1, BDP1, ALAD, FFAR2, GTF2E2, EIF4B, RPL11, WNK1,
TBC1D1, CA7, TAF1L, NMRK2, HNRNPCL1, HNRNPCL3, UTP11, WDR13, PLAAT4, OTOGL, MRPL50, TIMELESS, SPANXA2, RFX2, FICD, RRP12, SPANXB1, LSM12, NIPSNAP2, PRAMEF11, PRAMEF6, OTULIN-DT, TBC1D22A, IFT172, SNAPC2,
FURIN, FAM76B, CEACAM16, GPNMB, MOSPD3, CSNK1E, EXTL3, INHBC, DYTN, AKNA, IL32, NDUFS3, GPATCH2, CCDC116, CASP10, TRIM74, MED11, SGSM3, XRCC5, COX6A1, TRIM58, AAR2, AKR1A1, RTEL1, NME4,
TM4SF20, DCAF4L1, NPM1, PPP3R1, BBS1, SLC2A3, SRGN, STMN3, MYG1, SMIM33, SMIM40, WASH8P, KLB, SCARA3, ANKS1A, TAF11, ILRUN, RPS27A, GTF3C1, CHCHD10, MMP11, IST1, ZNF43, TMEM14A, PPP2CB,
MYOCOS, PARP9, INTS5, CD200R1L, PCSK4, REEP6, OR1L8, MESP2, KLK13, FRRS1, ZNF444, ZYG11B, CXCR1, SLC39A5, SLC26A7, NAA35, CHRNA6, ZNF616, PADI3, PNLDC1, LHFPL7, OR5B21, GASK1A, KAZALD1, BRCA2,
MED25, CCDC33, FAM151A, HNRNPAB, NCK1, ZNF880, PNPLA3, PSPN, LHX2, CYSLTR1, NICN1, GPC3, PRKDC, PRSS53, RAMP2, SPHK1, FN3K, MCM4, NAPSA, NCAN, COX11, STXBP4, DDIT3, CTRB1, TRIM56,
CLASRP, GTF3C5, LYG1, LGALS3BP, ZC3H3, MST1R, ECHDC2, EDDM3A, RAB10, MED22, ATP6V1B2, GUK1, SYCP2, LENG8, RMND5B, RDH8, HEXD, PWWP3A, HROB, GTPBP1, ILF2, TRAPPC6B, CEP76, HMG20B, OR11H4,
MORF4L1, SPRR2B, LPAR6, PDXDC1, CATSPERG, OR52N4, ERVV-2, HDAC1, CHRNB3, TSPAN3, C3AR1, ADAM21, COX16, SYNJ2BP, SYNJ2BP-COX16, WASL-DT, PLBD2, LCN12, TMIGD1, SNU13, SPATA31H1, F2RL2, ASB16, PINLYP, MCM8,
ATIC, ECSIT, CRIPTO3, MRPS17, FDPS, TSPO2, PIMREG, RNF207, PPP5C, ATG101, CPSF2, UBTFL1, ECM1, CAPNS1, DGLUCY, KASH5, NUDT17, DRG2, CEPT1, QPRT, SPMIP11, DEFB110, ARL2BP, TPRX1, PSMB4,
SORBS3, ERH, LSMEM1, PKIG, ZNF138, ATP6V0A1, MRPL48, CASS4, LRTM1, UGGT1, SCAP, UNC45B, SLC39A9, ARHGAP11B, GSTM4, GCDH, COQ10A, AP5S1, SCCPDH, MAPRE3, BBC3, IFITM2, PABPC3, MARCHF2, FAM240A,
ARHGAP11A-SCG5, PRPF4, CDC26, ERBB2, CHD9NB, MTBP, NFKB2, GJD2, STXBP1, CD207, GLRA1, CDSN, VPS13B, TYRP1, GTF2F2, SYT17, GNAI2, SLC29A1, ST6GAL1, FGF17, CRX, CASTOR1, FBXO6, SRR, RFLNB,
PFAS, KRTAP9-3, TIMM9, KIAA0586, H1-4, FKBP11, TTLL10, MYF6, HERPUD1, NF2, ZBED4, SLC25A31, ZFPM2, RNF144A, CIMAP3, TCEA1, UNG, COMMD3, TAF13, PRDM1, BCL2L12, CD52, WDR88, SLFN12L, SAMD15,
FN1, NPIPA2, NPIPA3, CELA2A, RITA1, SPTLC1, PSMA2, TMEM232, MRPL32, DNAJB7, TBC1D3I, WFDC13, STYXL2, ELSPBP1, MAST2, CRYZL1, PCBP3, NOP53, MAGEA1, OR7G2, TMEM128, AGBL1, DUSP6, DDC, GCNA,
OR4K13, SPMIP8, BUB1B-PAK6, ALKBH3, CCDC25, GRIA1, GCNT1, OR1Q1, PTGDR2, AMIGO2, CDH26, CCDC141, ANO2, LETM2, SERPINA3, CELF6, DDB2, KERA, SLC35F6, CENPA, CNNM3, CIZ1, ZNF184, SFTA2, CEP55,
ERLIN2, GAST, RABEPK, APH1B, SFI1, PPIAL4E, TNXB, HDAC2, HLA-A, GSTP1, PLIN1, GGACT, ENKUR, CARTPT, BTN1A1, SCN3B, TP53RK, TDP1, NCOA7, EXOG, LHX9, IDH1, PCDHGA2, GATC, TRIAP1,
COPB2, CHST11, PDE6C, ABCC1, KCNJ16, CENPQ, VIM, CYP2S1, ZNF689, MMUT, ZNF709, MYH16, ARPC3, SZT2, MED8, NRIP1, PLEKHO2, TARM1, PPP3CC, ZNF846, PPP2R5D, B3GNT9, MED12, FBXO4, EVI2B,
GLOD5, COL14A1, PLCD4, ATP6V1C1, RGPD1, SH3BGRL2, ROBO4, ZNF585A, UBE2D2, PSMA8, ATG4D, CHRD, PHC1, UQCR10, OR4F3, RBMY1J, RBMY1B, ESM1, IGSF11, GUCY2F, TIRAP, FCAMR, TEX55, TMEM169, SLC30A5,
KXD1, TMEM40, FER1L5, GRIK5, MSI2, RAD9B, ZNF687, LMOD2, RPS27, SMARCB1, ZNF487, ZNF260, OR8D1, RARS2, ORC3, TANK, SACK1A, FASTK, CDK5RAP2, KANTR, NUP54, PET117, ARHGAP15, FUS, SPACA5,
CD200R1, BFAR, SCAF11, PARN, CLPSL2, DNALI1, SOCS2, CLASP1, KLRC4, SPATA31G1, SLC35A3, OR56A5, PRDM9, STAP1, BCL11B, TLR4, ATP12A, KCNE4, EHD1, PCDHGA5, RAP1B, OR8B4, CLCF1, RAB42, LOC107985101,
OLR1, TM4SF4, ANLN, TAS2R60, MATCAP2, POFUT4, APLF, SLC9B2, FASN, HTATIP2, KCNH5, TDRD5, ZNF776, EEF1AKMT1, MIS12, SCN2B, MLIP, SYMPK, IL18RAP, VWDE, MLPH, NAA25, DACT1, LIMK2, REG1A,
OR5J2, SIGLEC12, MYL2, TRAT1, COA6, SMAP2, DNM1L, ARF6, OR5K1, TTYH1, GNPDA1, ZNF639, SNRPF, CAMKK1, RAD54L2, VANGL1, GAL3ST4, FRMD6, MCTP2, TMEM72, ZC2HC1A, ZFP30, TMEM209, ANXA2, CFLAR,
GDNF, KLF18, MOGAT3, TNS1-AS1, TCEAL8, BCL2L14, OR2G6, MORN3, PTX3, ST3GAL5, ZNG1E, NIPSNAP1, SAXO6, DUSP19, PIWIL2, RAB7A, BLOC1S2, PDHX, SLC2A11, ITGAL, GRN, PAK4, TMEM71, XCL2, TMSB10,
CGNL1, ZNF680, INTS14, VAMP8, ACSS3, NRBF2, CARD8, PIK3R4, PGLYRP2, MYL10, ZDHHC22, CCDC22, FXYD1, UNC50, COA5, TRIM51, SRRM1, OR13D1, ALKBH6, NSRP1, MTFR1, SLC34A2, OIT3, UNC80, LAMTOR4,
CACHD1, TARBP2, KCTD10, UBE3B, STIM1, RNASE6, SPACDR, BEST4, KRTAP8-1, LRRC2, SIRPG, KDM8, SLC22A5, DCTN3, CMSS1, PEX16, PRSS8, KRTAP9-7, COX15, VCF1, RNF43, CHST5, MS4A8, COG8, DEFB104A,
PPP2R2A, SPEF1, NEUROD2, SLC39A12, PLAC8L1, TMEM219, ADAD1, DDX56, MPP7, ZBTB5, TMEM9, CTAGE8, ASCL5, XPOT, HYAL4, BNIP1, DMTF1, HOXA1, SYT16, EVI2A, DCDC2B, KRT25, PLET1, HHLA2, TNS2,
SPACA4, COA4, PAAF1, AS3MT, ZNF395, ANKHD1-EIF4EBP3, ANKHD1, GPR37, LARP7, GPX2, COPS6, TEX14, COQ5, SORD, RBP4, CYP4F12, RNF41, OR10A2, DNAI2, MTHFD1, PLAAT3, IGBP1C, RHBDD2, ANKDD1B, SMCR8,
RTKN, ZNF677, TCEANC, SLC35F1, GUSB, GASK1B, TM4SF18, TRIM6-TRIM34, DGKD, PIK3C3, PRIMA1, PPP1R7, VMO1, HHLA1, CEP95, SYNE1, RPS10, USP7, EFHC2, MTNAP1, CLCN4, JAK3, PRSS58, HOOK3, IGSF21,
FDXACB1, MBD3L2B, IL1A, AIG1, SPRR3, MAPKBP1, OR4K17, LMO2, RSPH9, ADGB, HMGCR, GGCX, OR2D3, LRATD2, NAV3, FEZ2, HLA-DRA, HCLS1, CUL9, ZNF638, UBXN11, TSFM, SRFBP1, NBPF3, OR13A1,
LYZL2, GCC1, ZNF460, GRAMD1C, SMIM31, ALPP, GPIHBP1, TUBA4B, ZNF276, CHCHD5, RPL34, FAR1, OR8D4, OR5W2, ZNF615, RAB17, SCOC, PDE6G, KCNF1, THAP6, FAM3C, PDE6B, IQCN, UTS2R, MAP3K6,
HSFY2, ZNF143, CHRNA1, IFT88, FAF1, ZNF705A, OR51M1, CYP3A43, FEM1B, FAM110A, CXCL17, SCGB2A2, OR1A1, OR14L1, BMP2K, FETUB, FANCL, RHAG, GRIA3, DNAJB4, ELAC1, GJC3, COX7A2, FMO4, TMEM178A,
NOTCH2NLC, ZNHIT6, STK32A, ZKSCAN8, POLR3F, SP6, CLDN10, ZNF266, TMC3, SELENOH, TMED5, TRHDE, OSTM1, MRPS15, NR2E1, ZNF84, DDX53, PDS5B, CCDC88A, MOK, ARMC5, IGSF6, ZFP37, UGT2A3, EEPD1,
CFH, OR4K14, CDCA7, RAB29, EFNB3, ARHGEF7, DAPK3, MRPS27, CAV3, GMPPA, MBNL1, RAB11FIP5, IL17D, AARD, FBXO46, PLEKHB2, RAB40AL, HCN1, TMEM37, FCGR3B, RNF13, SPRR2G, ATP6V0D2, CCDC50, SCN7A,
LRRC10, OR2L3, RPL3, XIAP, KCNE2, GPR4, NXPE3, EOLA2, MLF1, HEPN1, TXNDC11, HYPK, CCPG1, ELOVL6, PIERCE2, PCP2, AKIP1, DENND2B, GNB5, FBN1, OTOP2, CHTF8, GPR52, DERPC, DKK4,
SOS1, CERS2, TMEM186, JPH2, CELF2, SLC5A8, ERCC1, EXTL2, PDGFRL, SLC30A7, MYH4, AFF2, THEM4, LAS1L, SLC30A8, CLDN4, THOC7, TNRC18, WDR83, HOXC4, RPS8, ANO4, CHML, NTMT1, UBD,
APOL2, SGMS1, AHCYL2, DIMT1, IPO11, BHMT, RIMS3, SPATA31A1, PCYOX1L, SPATA31A7, CRY2, DMAP1, SPATA31A5, LAMTOR5, H2BC18, SMIM46, FMNL3, WDR62, SLC6A20, SHC1, RD3L, TADA2B, MMP19, SP140L, LZTS3,
RAI1, VPS39, CLEC9A, TRERF1, CCDC77, TMEM87B, KDM5A, PAXX, ANP32E, ACKR4, BLOC1S4, CDK6, DEPDC4, SCYL2, DIS3, AMER2, CTPS1, IFI6, ZNF443, OR5D18, ZRANB1, NKX1-2, ZNF888, DEPDC1B, P3H1,
MBD1, ZNF449, LYSMD3, ADNP, NDC1, GMPPB, MYO1G, UGP2, CXXC1, MAGEA4, HSPA12A, ZNF524, NSD3, FCRL6, RPL36A-HNRNPH2, ORMDL3, ENPEP, SOX6, ELP4, IMMP1L, SFTPD, HLF, FAM43B, TRDN, MMADHC,
KRT23, HSPB3, BIK, OR4D1, TRPV4, REPS1, RPS19BP1, THOC5, PSMD9, PLP1, CREBRF, OR4C45, EIF2D, LRRC72, MYC, TFRC, SDHAF3, SPEF2, RARA, AKR1B15, GULP1, ZNF397, DEFB106A, CETN1, SH3TC1,
TOPBP1, SULT1B1, CDCP2, PNKD, PCDHGA10, BDH1, NACA2, OR6A2, VSIG8, WARS1, SUGCT, MPLKIP, MPP4, DAAM2, PLA2G2E, NBPF26, PYCARD, HMBOX1, INTS9, IL1R2, SPCS2, MAP3K4-AS1, KIFAP3, SMAD4, CCDC117,
NCR1, IGSF8, TAS2R20, PRR9, TPSG1, CSPG5, INCENP, ARMCX3, TOPORS, LY6G6F, PMFBP1, UNC13C, PTPRQ, MAP3K20, SPART, ACSM4, MAGEC3, SLC35D4, MYCL, ERMP1, COMMD10, ASB12, TMEM138, NUDT16, FBLL1,
FAM76A, AK8, HSD17B10, DEFB1, KIFC1, ZGLP1, PTGR2, SEBOX, TBX15, NOD1, CYP51A1, OR8H3, OR6C76, CGB5, TDRP, CAND1, TTLL6, AKAIN1, MEGF10, CYTH1, IGFL1, CCL21, ZNF473, AGRP, VRK3,
OR9G4, CIMIP2B, TNFSF13, OR2A14, PLA2G4E, PLOD2, ARPC1A, CXCL12, ERLN, WASF3, IL17RB, RPL15, SNCAIP, DCLK1, GAD2, ARFGAP3, LRP12, C1QTNF1, PMAIP1, CCDC7, KRTAP9-8, KRTAP9-4, FBLIM1, CPB1, RIPPLY1,
SNRPD2, PSMD12, MS4A7, GABRG1, GSTT2, SLC39A11, ALCAM, MS4A14, GADL1, DDTL, OR10AG1, GSPT2, SPATA31D1, ZEB2, PTP4A2, BMAL2, TPGS2, NEK7, IDO2, TLR1, TLR6, STYXL1, TFE3, UCP2, GSTO2,
SPRR4, USP2, FUT8, PEX7, HAO2, RIPOR3, PCSK2, TOMM40L, ELMOD1, ZFAND6, GTPBP8, PPP1R11, CCR8, PAPOLG, TOP2A, SAMD8, TTF2, SPINT4, RBPJ, OR11H6, LIX1, ZIC5, ING4, OR2T2, LBHD2,
DERL1, ARL14EPL, FYB2, SWSAP1, KCNV2, DIAPH3, ANXA7, LIPJ, SLC1A3, TNR, TMEM131L, MT1H, MUC22, TSR1, HSPA13, SBF2, SH3BP5L, BTN3A2, RIDA, H3-3A, FN3KRP, NEUROD4, PCGF1, GPR158, ASB15,
WIPF2, OOSP2, HTR3D, FAM117A, MSH5, EFCAB10, CEBPZ, NDUFAF7, MAGEC2, NFE2L3, TMEM97, CALCA, SOCS4, GPR33, EIF4EBP1, CGB7, ZNF799, TNFSF11, RPL23A, ACTN1, CALU, DYNLT1, SYTL3, THY1, KLHL26,
OTUD6B, NINJ2, ATP6V0E1, KRTDAP, ZNF630, GPR84, ZNF71, TRIM39, PRSS37, TCOF1, NOX4, ASAH1, DCAF13, OR2B11, FAM169A, SMIM3, BIRC6, EIF2B5, AP2M1, SH2B3, PGAP4, TMEM255A, SLC25A36, CD247, CLEC4F,
TPRG1, FNDC4, PIK3C2G, OR52A1, RHOA, POLR1A, CDK18, PECAM1, GFAP, MSS51, SPOPL, GRHL2, IL12RB1, PRR14, CDKN2A, SPATA20, DIPK2A, H2AC6, CNGB3, LAMP5, BMP4, MRPL54, GART, ROBO1, HOXA10,
HOXA10-HOXA9, PMEL, CCDC152, OR10P1, SERINC2, TMEM161A, VPS41, DLGAP3, SLC9B1, ACAA1, HAX1, PDZD8, ARMC10, ZNF593OS, SNUPN, RNF121, TM7SF2, RMI1, MGMT, INSRR, CDH17, OR9A2, PIH1D1, TMEM151B, SNRK,
MAF1, CTAG2, CNGA4, FHIP1B, AOC2, KLRC1, MYOZ3, MAP7D1, MMP14, PRCC, TTBK2, RASGEF1B, TGM3, GNAT2, FDXR, TCP11L2, ZNF28, ATRIP, SSU72L5, GALNT14, ATXN3L, PHF1, LRRK2, TRIM24, ACSM2B,
CD3E, PCDHB8, TRPA1, PHF11, ZNF76, POU3F3, PIK3CA, TMED10, SYVN1, HCFC1R1, EVC, MBL2, GMPS, TM9SF4, ZFHX3, GSTM3, DUS3L, MTMR11, REM1, ZBTB4, POLR2A, ATP23, KLRC4-KLRK1, OR5A2, POSTN,
NMNAT2, H2AZ1, RNASEH2A, WDR45, IFNA8, AIM2, JPT1, NECTIN3, AQP9, PGC, ZBTB20, ALKAL1, TAAR6, PREX1, AOC3, GPR141, RNF2, EIF1, RPS14, AK5, PLG, CASTOR2, MTLN, LCA5, SPIN2A,
HDDC2, TMEM62, MRPL39, SEC16B, RCN1, COL8A1, OR6Y1, ZMAT2, CLEC3A, FKRP, GRIPAP1, IP6K3, C8A, UQCRH, TAS2R42, LANCL3, FLG, OR6K3, ZP4, NOXRED1, ATG14, SWI5, S100G, ULK1, ZKSCAN3,
ANKRD36, PTBP2, ETNK1, CFAP97D1, IQCF3, TAMALIN, PACRG, TMPRSS11E, KLHDC3, TMEM81, SAMD4B, GABRR2, POLR3GL, GMFG, ANKRD34A, TRAPPC13, CENPM, STK36, HMGN5, ZNF559, KPTN, TANC1, OR2A25, KIAA0232, PPP2R1A,
SLCO4A1, RNF25, HPS1, SMIM45, SHLD3, NFKBIZ, SERP2, RAD51C, TIPRL, GALNT18, SLCO6A1, EZH1, STX8, RAB2B, SLC39A7, WDTC1, PDLIM5, CFAP52, GRAMD2A, FOXN2, SOX1, KEL, SLC39A2, AMTN, HINT1,
ZNF263, NOL6, RNF10, GMNN, CDK14, OR1L4, ZNF578, TRAK2, PCARE, CNGA3, DCLRE1A, FILIP1L, NHLRC2, OR51L1, IFNA14, TENT5D, RB1CC1, IQCJ-SCHIP1, SCN11A, WDR48, OR2AJ1, CD300E, TAB2, UGT2B7, ZNF35,
CDC73, CCL5, WDR12, NBEAL1, CPHXL2, BICDL1, CSF3, RNF223, ANXA9, DRAM1, MRPL15, PRNP, ARF5, CATSPER2, GOLT1A, DHFR2, NLRP2B, SCRT1, MGA, OR4S2, ZSCAN5B, ATP13A3, SSBP2, TINAG, IL13,
EXOSC7, DOCK8, TRPM7, ZBBX, ELMOD3, NME5, CD46, TMOD3, GNG2, TFAM, KIAA0825, NPR2, LCE1F, TOM1L1, RPS3, FAM185A, SLF1, CRISPLD2, GABARAP, SETSIP, OR10A4, ESR2, SAA4, ZNF684, TMEM35A,
CALHM6, ACKR5, CLHC1, GOLPH3L, BDH2, PCDHA3, PDE6H, PRKN, PEDS1, SYT1, STARD10, MAST4, SCGN, ARAP1, ANO5, CTXN3, ENDOU, PIK3R6, PRMT1, TAF1A, DHRS2, LAMTOR1, ANK2, OR8I2, PLA2G5,
DEFB113, STMND1, EIF1AY, COQ3, UQCRHL, ASB14, FKBP8, H2BC9
